Therapeutic Target Database, literature-reported target

Drugs by highest clinical status
Investigative: (S)-4-CMTB (agonist); isobutyric acid (agonist); 1-methylcyclopropanecarboxylic acid (agonist); pentanoic acid (agonist)

Function: G protein-coupled receptor that is activated by a major product of dietary fiber digestion, the short chain fatty acids (SCFAs), and that plays a role in the regulation of whole-body energy homeostasis and in intestinal immunity. In omnivorous mammals, the short chain fatty acids acetate, propionate and butyrate are produced primarily by the gut microbiome that metabolizes dietary fibers. SCFAs serve as a source of energy but also act as signaling molecules. That G protein-coupled receptor is probably coupled to the pertussis toxin-sensitive, G(i/o)-alpha family of G proteins. Its activation results in the formation of inositol 1,4,5-trisphosphate, the mobilization of intracellular calcium, the phosphorylation of the MAPK3/ERK1 and MAPK1/ERK2 kinases and the inhibition of intracellular cAMP accumulation. Activated by SCFAs and by beta-hydroxybutyrate, a ketone body produced by the liver upon starvation, it inhibits N-type calcium channels and modulates the activity of sympathetic neurons through a signaling cascade involving the beta and gamma subunits of its coupled G protein, phospholipase C and MAP kinases. Thereby, it may regulate energy expenditure through the control of the sympathetic nervous system that controls for instance heart rate. Upon activation by SCFAs accumulating in the intestine, it may also signal to the brain via neural circuits which in turn would regulate intestinal gluconeogenesis. May also control the production of hormones involved in whole-body energy homeostasis. May for instance, regulate blood pressure through renin secretion. May also regulate secretion of the PYY peptide by enteroendocrine cells and control gut motility, intestinal transit rate, and the harvesting of energy from SCFAs produced by gut microbiota. May also indirectly regulate the production of LEP/Leptin, a hormone acting on the CNS to inhibit food intake, in response to the presence of short-chain fatty acids in the intestine. Finally, may also play a role in glucose homeostasis. Besides its role in energy homeostasis, may play a role in intestinal immunity. May mediate the activation of the inflammatory and immune response by SCFAs in the gut, regulating the rapid production of chemokines and cytokines by intestinal epithelial cells. Among SCFAs, the fatty acids containing less than 6 carbons, the most potent activators are probably propionate, butyrate and pentanoate while acetate is a poor activator.
Class: GPCR rhodopsin
Synonyms: GPR41; G-protein coupled receptor 41
Gene: FFAR3
Target: Free fatty acid receptor 3 (FFAR3)
